# dendritic spine membrane

Organism: Gallus gallus
Source: Gene Ontology annotations
Aspect: cellular component
Evidence codes: IBA biological aspect of ancestor; IEA electronic annotation

The portion of the plasma membrane surrounding a dendritic spine.

Genes annotated directly (3):
- SHISA6 (shisa family member 6): is active in, IBA
- SHISA8 (shisa family member 8): is active in, IBA
- SHISA9 (shisa family member 9): is active in, IBA | located in, IEA

Genes annotated directly: located in, IEA (5):
CLCN2, DAGLA, TRPV1, ATP6AP2, GPER1

Identifier: GO:0032591
Parent terms: is a neuron projection membrane; is a synaptic membrane; part of dendrite membrane; part of dendritic spine
